Gene set: GOBP_FOREBRAIN_GENERATION_OF_NEURONS
Species: Mus musculus
Database: MSigDB 2026.2.Mm, GO biological process
Description: forebrain generation of neurons
Exact source: GO:0021872

Members (94):
Adat2 Adat3 Arx Ascl1 Aspm Atg7 Atp7a B2m Bcl11b Bloc1s2 Bmp2 Caps2 Celf1 Chd5 Cntn2 Csf1r D16Ertd472e Dclk2 Dct Dcx Disc1 Dlx1 Dlx2 Drd1 Drd2
Elavl4 Emx1 Eomes Fezf2 Fgf2 Fgf8 Fgfr1 Fgfr2 Foxg1 Gata2 Gbx2 Gdpd5 Gli3 Gnaq Hes1 Hes5 Hprt1 Id4 Inhba Kcnq2 Lef1 Lhx5 Lhx6 Lhx8 Lrp6
Lypd6 Mettl14 Mettl3 Ndnf Nfix Nhlh2 Nkx2-1 Nr2e1 Nrp1 Nrp2 Ogdh Ophn1 Otp Pafah1b1 Pax6 Pex5 Plxna1 Plxna3 Pou3f4 Prox1 Psen1 Ptger3 Rac1 Rac3 Rapgef2
Rhoa Scyl2 Sema3a Sema3e Shank3 Sin3a Slc4a10 Sox1 Sox2 Tbr1 Tfap2a Tfap2c Tox Ubb Uqcrq Wnt4 Zfp335 Zmiz1 Zswim6
